Kinase: MAP2K1 (mitogen-activated protein kinase kinase 1)
Species: Homo sapiens
Database: KEA3, PTMsigDB library
Content: substrates from PTMsigDB

Substrates (7):
- GSK3B (glycogen synthase kinase 3 beta)
- HSF1 (heat shock transcription factor 1)
- KRT8 (keratin 8)
- MAPK1 (mitogen-activated protein kinase 1)
- MAPK3 (mitogen-activated protein kinase 3)
- RAF1 (Raf-1 proto-oncogene, serine/threonine kinase)
- TAL1 (TAL bHLH transcription factor 1, erythroid differentiation factor)
